Signature: StemCell_Matar04_59genes
Species: Homo sapiens
Database: GeneSigDB
Description: Table 5. Genes regulated by gefitinib and cetuximab in A431 cells Note. This table includes the genes found to be ?2-fold up-regulated or down-regulated in A431 cells treated with gefitinib or cetuximab with respect to untreated tumor cells.
Tissue: Stem Cell
Study organism: Human
Platform: Custom cDNA Array
Source paper: PMID 15475436, Table51

Genes (47):
- PCDHA10 (protocadherin alpha 10)
- CAPZA1 (capping actin protein of muscle Z-line subunit alpha 1)
- PRIM1 (DNA primase subunit 1)
- XBP1 (X-box binding protein 1)
- GADD45B (growth arrest and DNA damage inducible beta)
- TEK (TEK receptor tyrosine kinase)
- VBP1 (VHL binding protein 1)
- LTBP2 (latent transforming growth factor beta binding protein 2)
- IL1RN (interleukin 1 receptor antagonist)
- CCNC (cyclin C)
- TBCE (tubulin folding cofactor E)
- MAPK8IP3 (mitogen-activated protein kinase 8 interacting protein 3)
- PDGFA (platelet derived growth factor subunit A)
- ARF5 (ARF GTPase 5)
- CTSD (cathepsin D)
- TNFSF10 (TNF superfamily member 10)
- SKI (SKI proto-oncogene)
- PBX2 (PBX homeobox 2)
- MAP3K10 (mitogen-activated protein kinase kinase kinase 10)
- TOP2A (DNA topoisomerase II alpha)
- CCNA2 (cyclin A2)
- SERPINE1 (serpin family E member 1)
- ZFP37 (ZFP37 zinc finger protein)
- BCL3 (BCL3 transcription coactivator)
- ANXA8 (annexin A8)
- NXPH1 (neurexophilin 1)
- CLDN1 (claudin 1)
- SIX6 (SIX homeobox 6)
- MATR3 (matrin 3)
- THAP12 (THAP domain containing 12)
- ITGB5 (integrin subunit beta 5)
- POU5F1 (POU class 5 homeobox 1)
- KRT19 (keratin 19)
- PCDHA12 (protocadherin alpha 12)
- ARF1 (ARF GTPase 1)
- EMP1 (epithelial membrane protein 1)
- IGFBP3 (insulin like growth factor binding protein 3)
- CCNH (cyclin H)
- LRRC2 (leucine rich repeat containing 2)
- HDAC2 (histone deacetylase 2)
- TOP1 (DNA topoisomerase I)
- BST2 (bone marrow stromal cell antigen 2)
- LYPLA1 (lysophospholipase 1)
- PCDHB5 (protocadherin beta 5)
- ITGA6 (integrin subunit alpha 6)
- CDH1 (cadherin 1)
- EIPR1 (EARP complex and GARP complex interacting protein 1)
